# Microphthalmos, Autosomal Recessive

Organism: Homo sapiens
Source: DisGeNET, all sources
Class: Disease or Syndrome

Score 0.3 or more (7):
- ALDH1A3 (aldehyde dehydrogenase 1 family member A3)
- SIX6 (SIX homeobox 6)
- OTX2 (orthodenticle homeobox 2)
- SOX2 (SRY-box transcription factor 2)
- GDF3 (growth differentiation factor 3)
- RAX (retina and anterior neural fold homeobox)
- VSX2 (visual system homeobox 2)

Score 0.1 to 0.3 (1):
- PRSS56 (serine protease 56)

UMLS: C4551977
